Therapeutic Target Database, clinical trial target

Drugs by highest clinical status
Phase 3: Selumetinib (inhibitor)
Patented: Pyridic ketone derivative 1 (inhibitor)
Discontinued in Phase 1: RDEA-436 (inhibitor)
Investigative: PD98059

Function: Activates the ERK1 and ERK2 MAP kinases. Catalyzes the concomitant phosphorylation of a threonine and a tyrosine residue in a Thr-Glu-Tyr sequence located in MAP kinases.
EC number: EC 2.7.12.2
Class: Kinase
Synonyms: PRKMK2; MKK2; MEK 2; MAPKK 2; MAPK/ERK kinase 2; MAP kinase kinase 2; Dual specificity mitogenactivated protein kinase kinase 2; Dual specificity mitogen-activated protein kinase kinase 2
Gene: MAP2K2
Target: ERK activator kinase 2 (MEK2)
